Gene set: PMC3724450-NIHMS484220-supplement-3.xls-24h 2Fold Down Genes H358-Symbol
Species: Homo sapiens
Database: Enrichr library Rummagene signatures
Study: PMC3724450
Set type: gene sets mined from supplementary tables of open-access papers
Resource: https://rummagene.com/

Labelled down (219):
AADAT, AARSD1, ACACA, ACSM3, ADCY3, ADH1A, ADH1B, ADH1C, AGMAT, ALDH1A3, ALDH3A1, ALDH3B2, AMD1, ARAP3, ARHGEF39, ATAD2, ATAD3A, ATAD3B, ATAD3C, AURKA, BCCIP, BOP1, BRDT, BUB1B, CAD,
CBX2, CBX6, CCNB1, CCNB3, CCNF, CDCA7, CDCA7L, CDIN1, CENPA, CENPF, CGAS, CHAC2, CHAF1A, CHCHD10, CKAP4, CLDN10, COQ3, CTPS1, CYP1A1, CYP26A1, DAGLA, DAPK1, DAZAP1, DCTPP1, DEPDC1,
DHRS2, DHRS3, DHX9, DIS3L, DKC1, DLGAP5, DNAH2, DNMT1, DUT, E2F1, E2F2, E2F8, ECHDC2, EEF2KMT, EIF2B3, EIF4H, ELOVL6, EPN3, FABP6, FAH, FAM86B1, FAM86B2, FGD3, FHOD3, FKBP4,
FUT8, FYB1, GEMIN5, GINS2, GRIN1, GSR, GSTO2, H2AC4, H2AC8, HELLS, HGH1, HIF1A, HMMR, HORMAD1, HOXA5, HPDL, HSPA1A, HSPD1, IFRD2, ILF3, IMPA2, ING5, IPO4, JADE2, JPH1,
JRK, KCNF1, KLHL23, LIG1, LIMK1, LMNB1, LRP5, LRRC45, MAT2A, MATR3, MCCC2, MCM2, MCM3, MCM5, MCM6, MCM7, MDK, METRN, METTL1, MMACHC, MTHFD1, MYB, NETO2, NOL6, NOS3,
NPR3, NR2F1, NRIP1, NUBPL, NUCLEOLIN, NUP93, ORC1, OTUB2, OTUD6B, PAGR1, PAQR4, PARPBP, PCBD1, PCDH18, PCDHB13, PCDHB8, PCNA, PER3, PFAS, PFKM, PHKB, PIR, PKMYT1, PLA2G4A, PLK1,
POLE2, POLR3H, POLR3K, PPRC1, PRMT3, PRMT6, PRPS1, PSMB8, PTGES, PTGES3L-AARSD1, PUS7, QTRT1, RAD51, RBL1, RBM14, RBM14-RBM4, RCC1, REPIN1, RERG, RFC3, RPS15, RPUSD2, RRP1B, RRP9, RTN4IP1,
RUMY1, RUMY2, RUMY3, RUMY4, SAC3D1, SACK1D, SCAP, SCNN1A, SCRIB, SEH1L, SKP2, SLC16A14, SLC25A10, SLC27A2, SLC35D4, SLC37A2, SLC5A6, SLITRK5, SMARCC2, SOX21, SPR, STK39, TACC3, TAF9B, THEM4,
TIPIN, TMEM160, TMEM201, TOR3A, TPD52L1, TROAP, TSEN2, TTC27, TTF2, UBQLN4, UHRF1, UNG, USP13, UTP15, VARS1, VPS36, WDR4, ZMYM1, ZNF239
